Compound: benalfocin
Species: Homo sapiens
Database: DSigDB
Evidence: ChEMBL activity

Targets (1):
- DRD1 (dopamine receptor D1): Potency 2511.9 nM
